Gene list: regulation of fibroblast apoptotic process
Species: Homo sapiens
Database: Harmonizome dataset GO Biological Process Annotations 2015
Description: Any process that modulates the frequency, rate or extent of fibroblast apoptotic process. (Gene Ontology, GO_2000269)
Link: http://amigo.geneontology.org/amigo/term/GO:2000269
Set type: biological process

Genes (16):
- API5 (apoptosis inhibitor 5)
- BCL2L11 (BCL2 like 11)
- BTG1 (BTG anti-proliferation factor 1)
- CFDP1 (chromatin remodeling protein CFDP1)
- CHD8 (chromodomain helicase DNA binding protein 8)
- DDIAS (DNA damage induced apoptosis suppressor)
- GAS6 (growth arrest specific 6)
- IER3IP1 (immediate early response 3 interacting protein 1)
- PIK3CA (phosphatidylinositol-4,5-bisphosphate 3-kinase catalytic subunit alpha)
- PIK3CG (phosphatidylinositol-4,5-bisphosphate 3-kinase catalytic subunit gamma)
- SFRP1 (secreted frizzled related protein 1)
- STK17A (serine/threonine kinase 17a)
- STK17B (serine/threonine kinase 17b)
- TP53 (tumor protein p53)
- TP63 (tumor protein p63)
- XRCC2 (X-ray repair cross complementing 2)
